Organism: Homo sapiens
Source: Human Phenotype Ontology gene annotations

Genes with this phenotype in their diseases (6):
- KIAA0319L (KIAA0319 like): Limited cutaneous systemic sclerosis (ORPHA:220402, very frequent)
- IRF5 (interferon regulatory factor 5): Diffuse cutaneous systemic sclerosis (ORPHA:220393, very frequent); Limited cutaneous systemic sclerosis (ORPHA:220402, very frequent)
- HLA-DRB1 (major histocompatibility complex, class II, DR beta 1): Diffuse cutaneous systemic sclerosis (ORPHA:220393, very frequent); Limited cutaneous systemic sclerosis (ORPHA:220402, very frequent)
- CCR6 (C-C motif chemokine receptor 6): Diffuse cutaneous systemic sclerosis (ORPHA:220393, very frequent); Limited cutaneous systemic sclerosis (ORPHA:220402, very frequent)
- CCN2 (cellular communication network factor 2): Diffuse cutaneous systemic sclerosis (ORPHA:220393, very frequent); Limited cutaneous systemic sclerosis (ORPHA:220402, very frequent)
- CAV1 (caveolin 1): Diffuse cutaneous systemic sclerosis (ORPHA:220393, very frequent); Limited cutaneous systemic sclerosis (ORPHA:220402, very frequent)

Phenotype: Narrow foramen obturatorium
Decreased width of the foramen obturatorium. The foramen obturatorium (also known as the obturator foramen) is a hole located between the ischium and pubis bones of the pelvis.
Identifier: HP:0100958
Parent terms: is a Abnormal pubic bone morphology; is a Abnormal ischium morphology
